Organism: Caenorhabditis elegans
Source: Gene Ontology annotations
Aspect: biological process
Evidence codes: IDA direct assay; IEA electronic annotation; IGI genetic interaction; IMP mutant phenotype

Genes annotated directly (13):
- egl-15 (Myoblast growth factor receptor egl-15;receptor protein-tyrosine kinase): involved in, IMP PMID:16495308
- soc-2 (Leucine-rich repeat protein soc-2): involved in, IMP PMID:16495308
- hlh-1 (Myoblast determination protein 1 homolog): involved in, IEA
- unc-97 (LIM domain-containing protein unc-97): involved in, IMP PMID:9885243
- let-60 (Ras protein let-60): involved in, IGI with sem-5 PMID:16495308; IMP PMID:16495308
- sem-5 (Sex muscle abnormal protein 5): involved in, IMP PMID:16495308
- unc-112 (Protein unc-112): involved in, IDA PMID:10893272
- unc-105 (Degenerin-like protein unc-105): involved in, IMP PMID:8662524
- mlc-1 (Myosin regulatory light chain 1): involved in, IGI with mlc-2 PMID:9799259
- ptp-2 (Tyrosine-protein phosphatase non-receptor type ptp-2): involved in, IMP PMID:16495308
- sgcb-1 (Beta-sarcoglycan): involved in, IEA
- unc-52 (Basement membrane proteoglycan;Basement membrane-specific heparan sulfate proteoglycan core protein;Ig-like domain-containing protein): involved in, IMP PMID:7535716
- emb-9 (Collagen alpha-1(IV) chain): involved in, IMP PMID:9166417

Further genes annotated to more specific terms (17):
pxn-2, pha-2, spon-1, pxn-1, smu-2, smu-1, tbx-2, glp-1, ceh-22, pop-1, gon-1, ceh-51, tbx-35, unc-53, eff-1, ubc-9, unc-23

GO term: muscle organ development
The process whose specific outcome is the progression of the muscle over time, from its formation to the mature structure. The muscle is an organ consisting of a tissue made up of various elongated cells that are specialized to contract and thus to produce movement and mechanical work.
Identifier: GO:0007517
Parent terms: is a animal organ development; is a muscle structure development
Child terms with annotated genes: muscle organ morphogenesis (4); skeletal muscle organ development (5); nematode pharyngeal muscle development (9)
